Gene set: PMC7299312-pgen.1008601.s013.xlsx-NUP UP All treatments-Unnamed 1
Species: Homo sapiens
Database: Enrichr library Rummagene signatures
Study: PMC7299312
Set type: gene sets mined from supplementary tables of open-access papers
Resource: https://rummagene.com/

Labelled up (31):
- ABCG2 (ATP binding cassette subfamily G member 2 (JR blood group))
- ADAMTS19 (ADAM metallopeptidase with thrombospondin type 1 motif 19)
- AFAP1L2 (actin filament associated protein 1 like 2)
- BMP2 (bone morphogenetic protein 2)
- CPXM1 (carboxypeptidase X, M14 family member 1)
- CTSD (cathepsin D)
- EEIG1 (estrogen-induced osteoclastogenesis regulator 1)
- GREB1L (GREB1 like retinoic acid receptor coactivator)
- GUCY1A2 (guanylate cyclase 1 soluble subunit alpha 2)
- IL17RB (interleukin 17 receptor B)
- INPP4B (inositol polyphosphate-4-phosphatase type II B)
- ISOC1 (isochorismatase domain containing 1)
- KAT6B (lysine acetyltransferase 6B)
- KLF4 (KLF transcription factor 4)
- LAMA4 (laminin subunit alpha 4)
- LIN7A (lin-7 cell polarity scaffold A)
- LONRF2 (LON peptidase N-terminal domain and ring finger 2)
- MAF (MAF bZIP transcription factor)
- MYLIP (myosin regulatory light chain interacting protein)
- NEFM (neurofilament medium chain)
- NR4A2 (nuclear receptor subfamily 4 group A member 2)
- PALLD (palladin, cytoskeletal associated protein)
- PLD1 (phospholipase D1)
- PPM1K (protein phosphatase, Mg2+/Mn2+ dependent 1K)
- PXK (PX domain containing serine/threonine kinase like)
- SLC47A1 (solute carrier family 47 member 1)
- SLC47A2 (solute carrier family 47 member 2)
- SPTLC2 (serine palmitoyltransferase long chain base subunit 2)
- TENT5A (terminal nucleotidyltransferase 5A)
- TFRC (transferrin receptor)
- TMEM120B (transmembrane protein 120B)
